Disease: centronuclear myopathy 4
Species: Homo sapiens
Database: Alliance of Genome Resources disease annotations
Description: An autosomal dominant centronuclear myopathy that has material basis in heterozygous mutation in CCDC78 on 16p13.3.
Identifier: DOID:0111224
Synonyms: CCDC78-RELATED CONDITION; CNM4; CONGENITAL MYOPATHY WITH INTERNAL NUCLEI AND ATYPICAL CORES
Parent terms: is a autosomal dominant centronuclear myopathy; is a congenital structural myopathy
Evidence codes: IAGP association of genotype and phenotype

Associated genes (1):
- CCDC78 (coiled-coil domain containing 78): implicated, IAGP
